SP7 (Sp7 transcription factor)
Homo sapiens, ChEA3 tissue library, lymphatic

Content: genes co-expressed with the factor in samples of this tissue

Co-expressed genes (300):
CCNB2P1, HMGB3P21, KRT18P51, RP4-801G22.3, GAPDHP51, UBQLN1P1, KRT19P3, RP11-219H23.2, RPL29P29, OR5M2P, SQSTM1P1, RP11-488L18.3, RP11-329J18.4, SPACA1, KHDC3L, TCP11X2, RP11-379J13.1, AC006499.5, RPL7P46, RP3-378P9.1, RP11-339D20.1, RP11-274M17.1, RPL9P2, RP1-31B8.1, RP11-493G17.4,
MARCHF10, RP5-998N21.3, CTB-25J19.1, HMGB1P28, KHDC1L, RP11-247C2.1, RP3-344J20.1, SUMO1P2, AC087163.3, CH507-396I9.7, RP1-253B10.2, RP4-801G22.2, SNRPCP2, SPATA31B1P, RP1-102G20.4, OR6K2, IFNWP9, TRBV17, ALG1L15P, TIMM8BP2, SNRPGP10, RP11-295H24.3, DNAJC19P6, KLF7P1, AP001331.1,
MTCO2P19, RP11-438P9.1, RPL19P1, RPL6P5, MARK2P4, CLDN19, RPL12P43, PWWP2AP1, CTD-2583A14.9, RP11-681L4.2, RP11-366L18.1, SELENOWP1, CICP17, RP11-508N12.3, RP11-728D14.6, GAPDHP39, RP11-81H14.3, RLBP1, RP11-125O5.2, AC018634.9, CICP3, AC069154.4, DUX4L13, MSANTD2P1, KLF4P1,
RP11-128A6.3, RP11-346C16.2, RP13-401N8.3, RP11-561N12.5, FTH1P1, RP11-83M16.1, KLRF2, MTCYBP17, RBP2, RP11-320N7.1, MTND2P31, RNF152P1, POU6F2, RP11-443I9.1, AC092566.1, ADAM20, RP11-335L23.2, SFR1P1, LL0XNC01-116E7.4, CTAGE9, RP1-179N16.3, TAS2R46, RP11-164C12.1, OR52P1, OR6B3,
TVP23CP2, EPHA4, CTD-2566J3.2, HLA-DPA2, RP11-160C18.4, PGAM1P11, AC098826.4, RBPMSLP, RP11-777F6.3, B3GALT4, HMGB1P10, CCDC141, RP11-66C24.1, RP11-521C10.1, RP11-767L7.1, GUSBP4, LL0XNC01-37G1.2, AC013399.3, RP11-823P9.3, CD200R1L, IGHV3-30-2, RP11-49E18.1, RP4-738P11.3, RPL37P25, CCDC87,
RP4-738P11.4, CTB-54O9.9, RP11-742D12.1, AVPR2, CHCHD4P3, RP11-1348G14.7, DNAH10OS, RP11-676M6.1, RP11-496I2.4, IGLVV-58, FAM86LP, SPCS2P1, MORN1, SOCS2P2, FGF20, RP11-403N16.5, KDM4C, BOLA3P4, NDUFA3P2, MTND2P9, OR7E163P, RPS12P15, AC074141.1, HIGD1AP1, PTBP1P,
PRSS3P2, ABHD17AP3, KYNUP1, BANF1P4, RP11-70F11.2, CTD-2518G19.1, RP11-205A8.3, COL4A4, PRSS46P, RP11-54F2.1, RP11-444E17.6, THAP12P6, GLRXP1, ART2P, KCNK17, PHOX2A, NLRP9, CTD-2021A8.2, ADCY7, CTC-398G3.6, HMGN2P32, SLC7A13, UBE2D3P2, RP11-129B9.1, CDC42P2,
TRANK1, DNAJB1P1, DPRXP3, RP3-435K13.1, PPIP5K2, RP3-452M16.1, AC080002.1, SLC35G4, RP11-304F15.5, SLC25A5P8, RP11-296O14.2, ELOCP28, CIMAP1C, HMGN2P11, NPIPB9, OR7E129P, C5orf52, MYL12BP1, IGHVII-30-1, CTD-2384B9.1, MTATP6P24, AC007237.2, SEMG2, RP11-705C15.2, OR52B4,
MESTP3, RP5-933K21.2, KRT18P57, RP11-64C12.9, ATP5MC2P1, RP11-173G21.1, RP11-45P22.2, FTOP1, RP3-323B6.1, CEACAMP1, PPIAL4D, INPP5B, RPL12P23, PRPS1L1, CLNK, UTS2, KRTAP5-5, AK3P5, MTND6P32, RP11-266L9.6, AC027612.1, RP11-414C16.1, RP11-388G3.1, OR2Z1, HNRNPA1P31,
C10orf53, HMGN2P18, SLC22A20P, TAS2R8, MTND5P14, LTA4H, RP11-760D2.10, RP11-651J20.1, TPRKBP2, IL23R, RP11-130L8.3, SLC25A3P2, FSCN2, RPSAP51, IL16, PCNAP1, SHMT1P1, MMP21, PPIAP29, CIR1P2, RPS6P21, VN1R80P, SLC20A1P2, RP11-177A2.5, TAS2R19,
CCDC142, NOXRED1, TRIM49, WDFY2, MTND1P6, CICP12, DOCK8, ENPP7P12, GS1-124K5.2, ADAM28, HMGB3P27, RP11-116K4.1, CYSLTR1, RP11-18B3.2, EFHC2, TRAF5, BDP1P, POM121L4P, RPS6P16, TIGD4, IGLON5, IMMP1LP3, GAPDHP61, RP11-211N8.6, AC073465.1,
ACTR3C, MTCO1P54, AC096775.2, RPL23AP50, IPCEF1, PSMA2P2, RP11-144G6.13, MTCO2P22, PSD4, CTC-352P4.1, RPL30P4, VN2R19P, AC080125.1, BRD7P1, MSX2P1, SLC35G6, HMGN2P25, RPL6P30, BNIP3P26, RP1-182O16.2, C1QBPP2, RP11-1198D22.1, DPRXP1, CYP2T1P, RP11-432M8.18
